Organism: Homo sapiens
Source: ENCODE eCLIP, as collected in the RBP Gene Set Collection v1.0
Content: genes whose RNA carries reproducible eCLIP peaks of the protein in the named cell line

Bound RNAs (207):
ABHD5, ABL1, ABO, ACSM3, ADAMTS14, AGPAT3, AGPAT5, AKAP9, ANGEL2, ANK1, ANKRD11, ANKRD12, ANKRD17, ANO10, AP3B1, ARHGEF10, ARID2, ARIH1, ARMH4, ASH1L, ASNS, ASPM, ATAD5, BCR, C22orf39,
CBFA2T3, CCDC136, CCDC144NL-AS1, CCDC26, CD46, CDC7, CDC73, CDCA2, CENPF, CEP192, CEP57, CHML, CHTOP, CLASP2, CPED1, CRPPA-AS1, CTB-1I21.1, DAP, DDX50P1, DECR1, DIAPH3, DIP2A, DSCR4, DYRK1A, EHBP1L1,
EPIC1, ESYT2, FAM178B, FAM89A, FBXL13, FDFT1, FOXK2, FUBP3, FUS, GAB3, GABRG3, GARS1, GCC2, GFOD3P, GOLGA3, GOLGA4, GPATCH2L, GPI, HBE1, HBG2, HIRA, HSPE1P26, IARS1, IGF2BP3, IL23R,
IMMP1L, IMMP2L, IWS1, JMJD1C, KBTBD11-OT1, KCNJ6, KCNQ1OT1, KLHDC10, KNL1, LCORL, LINC00115, LINC00470, LINC00534, LINC01029, LINC01287, LINC01748, LINC02476, LRIF1, LUC7L3, LYPLAL1, MALAT1, MAN1A1, MAP3K4, MARCHF6, MED15,
MED16, MIR17HG, MIR3667HG, MKLN1, MLXIP, MRPL42, MTR, MUC20-OT1, N4BP2L2, NARF, NASP, NCAPD2, NIPBL, NKTR, NMU, NPLOC4, NUFIP2, NUP214, OPN3, OR51B5, OXSR1, PCGF3-AS1, PCM1, PDXK, PDZD8,
PFKFB3, PGM3, PHF2, PHF3, PHKB, PPIG, PPP1R12B, PPP2R2D, PPP2R5C, PRKCB, PRP4K, PSMA3-AS1, PUM2, RAB3GAP2, RABL6, RANBP2, RB1CC1, RBMX, RER1, REST, RIF1, RLF, RNF115, RPS6KC1, RRAS2,
RTN4, RUNX1, SART1, SCAF11, SEC13, SETD5, SFMBT2, SFSWAP, SLC22A4, SLC25A40, SLC30A6, SLC35H1, SMAP2, SMC4, SMCHD1, SND1, SNX9, SRSF4, STAT5B, STK4, STRBP, STRIP2, STXBP5, TAF15, TANK,
TASOR2, TBCD, TCERG1, TENT4A, TET1, THOC1, TMEM242, TNRC6A, TPTEP1, TRAPPC10, TRIM52-AS1, TRPC4AP, TTC14, TTC3, TUFMP1, UBE2G2, UBE2J2, UBE3C, UBR5, USP48, VCL, VKORC1L1, XPR1, ZBED6, ZC3H11A,
ZEB2, ZFPM1, ZNF292, ZNF445, ZNF587, ZNF638, ZNF800

RNA-binding protein and cell line: SAFB K562
